# protein monoubiquitination

Organism: Saccharomyces cerevisiae S288C
Source: Gene Ontology annotations
Aspect: biological process
Evidence codes: IBA biological aspect of ancestor; IDA direct assay; IEA electronic annotation; IMP mutant phenotype; TAS traceable author statement

Addition of a single ubiquitin group to a protein.

Genes annotated directly (11):
- BUL1 (ubiquitin-ubiquitin ligase BUL1): involved in, IMP PMID:8668140
- BUL2 (ubiquitin-ubiquitin ligase BUL2): involved in, IMP PMID:9931424
- IPA1 (putative polyadenylation protein): involved in, IBA
- MAG2 (RING-type E3 ubiquitin transferase MAG2): involved in, IDA PMID:30893611
- MOT2 (CCR4-NOT core ubiquitin-protein ligase subunit MOT2): involved in, IDA (part of nuclear-transcribed mRNA catabolic process, no-go decay) PMID:30609991
- PEX2 (ubiquitin-protein ligase peroxin 2): involved in, IDA PMID:35768507
- PEX4 (E2 ubiquitin-protein ligase peroxin 4): involved in, IDA (has input PEX5) PMID:17452527; IMP (has input PEX5) PMID:17452527; IDA (has input PEX18) PMID:24034674
- RAD18 (E3 ubiquitin-protein ligase RAD18): involved in, IMP PMID:12226657; IEA; IBA
- UBC11 (putative E2 ubiquitin-protein ligase UBC11): involved in, TAS PMID:8982460
- UBC6 (E2 ubiquitin-conjugating protein UBC6): involved in, IDA PMID:8396728; IMP PMID:8396728
- UBR1 (E3 ubiquitin-protein ligase UBR1): involved in, IDA PMID:20462952

Identifier: GO:0006513
Synonyms: protein monoubiquitinylation; protein monoubiquitylation
Parent terms: is a protein ubiquitination
